microRNA set: POMP
Species: Homo sapiens
Database: miEAA, miRTarBase mature

microRNAs (3):
hsa-miR-301a-3p, hsa-miR-96-5p, hsa-miR-26b-5p
